ZNF281 (zinc finger protein 281)
Homo sapiens, ChEA3 tissue library, ovary

Content: genes co-expressed with the factor in samples of this tissue

Co-expressed genes (300):
ZUP1, HDAC2, HSPA14, RP11-729L2.2, TYW3, ZNF92, MSANTD4, KIAA1143, ZC3H15, TMX2P1, KATNA1, DYNLT2, DORIP1, SEPTIN14P12, OCLM, ZCCHC9, LRR1, MED7, NEIL3, RP11-927P21.5, AP000866.1, CNOT6LP1, ZNF849P, RAB41, RP3-405J10.5,
ZNF182, RP11-481A20.10, RPL12P4, RPS15AP10, RP11-359H18.2, IL6STP1, RP11-27I1.4, USP12, C1QL3, RP11-484D2.3, PARPBP, RMI1, BTBD10P2, VN1R81P, RPL12P14, CTD-2083E4.5, RP11-56B16.2, FANCB, UBTFL9, CBX3P5, RP11-18B3.3, ETF1P1, OTUD3, AC005776.1, DIMT1,
RP11-5A11.2, RP11-107K17.2, PHF6, RP3-415N12.1, USP46, MTND2P40, OR7E117P, RP11-42O15.2, RPL21P32, HNRNPA1P11, HIGD1C, DUTP2, RP11-310H4.6, RP11-317B7.2, RPL5P18, RP11-102M11.1, AL121657.4, POLR3C, COX6CP8, KIF5B, EEF1A1P31, AC126544.4, RP11-332O19.2, THAP12P2, HNRNPA1P73,
BNIP3P29, DPY19L2, CASP8AP2, MTND1P34, CSGALNACT2, RIOK2, SETP11, NPM1P28, ZNF736P8Y, AC006328.1, AC012005.2, RP11-744D14.1, MTCO3P17, RP13-93L13.1, CTAGE11P, NDUFB9P2, CENPI, CTA-415G2.2, FAM133CP, RP11-2G17.1, RP11-257I8.1, AADAT, UCHL5, HNRNPA1P37, IL33R,
SETP22, SETP14, TERF1P1, PPATP1, RPS13P2, GSX2, RP11-302F12.2, AC092106.1, BRCC3, CPLANE1, AGGF1P3, CDCA3, ASTE1, RP11-365D23.4, HORMAD1, RPL17P26, HNRNPKP3, NUDT11, GPX1P2, GSPT1, HNRNPCP8, TAS2R63P, MTND4P13, SETP3, AC138517.6,
OR4A14P, TTK, RPS10P3, FARSBP1, TBC1D19, RPL21P129, AC023128.2, RP11-204E4.4, KIF2A, E2F6P4, RP11-474L11.5, IMMP1LP1, USP45, ZNF137P, AC007326.9, RP11-365O16.5, TMEM263, RP11-478B9.3, AC105402.2, RP11-1217F2.9, AC124914.3, ELAC1, SCG3, RPL31P7, ARHGAP42,
CHUK, HNRNPA1P43, AC139103.1, RPL31P58, B4GALT6, ZNF391, RP11-22B10.3, RP11-50D9.1, PDCL3P4, CTC-463N11.1, CHD1, AC009963.6, CYP3A7-CYP3A51P, RP11-9D8.1, TMED7, MED21, RP11-1074O12.1, RPL9P25, ETV3L, LSMEM1, DCAF13P3, ANKRD12, ZFP30, KRABD2, B3GAT2,
HNRNPA1P36, ICE2, HNRNPA1P13, MASTL, LDHBP2, RPL5P17, SLF1, RPS4XP1, PAXBP1, ZNF507, KTN1, TLK1P1, SLC25A52, MPHOSPH8, RP6-24A23.6, RP11-252O18.3, WDR44, RP11-557F20.2, RFWD3, PSMD5, ZNF37A, DCTN6, CEP83, HSP90B3P, SMARCAD1,
MIS18BP1, HNRNPDP1, SEPTIN7, KIF23, RP11-382H24.2, HSPA8P11, VSX2, KRTAP4-1, RP11-193I22.2, NRDC, ATRX, TRAPPC13, APIP, ZCCHC10, TBC1D12, ANO10, LGI2, RPL12P17, LARP1B, FBXO5, ZC3H7A, RPL17P20, NTSR2, RAD17, USP9YP21,
CCSAP, ZNF699, CTAGE16P, KIF14, RP11-430L17.1, DDX27, RPAP3, AP3B1, HNRNPA1P52, LYSMD3, HNRNPA1P12, CCNC, RANBP6, CCDC30, BNIP2, MIOS, RP11-531F16.3, RP11-432B6.3, NDE1, SLFN12, SEL1L2, SETP20, RPS7P3, MTA3, ERMN,
TAS2R19, TGS1, RLIG1, NOL8, ZNF354C, ZDHHC6, OBI1, PARD3, CEBPZ, NKAPP1, ASF1A, CTC-308K20.3, KBTBD8, RP4-714D9.4, CTD-2542C24.14, CALM2P4, RPL21P127, GPBP1, VEZT, HNRNPDL, RPS3AP46, GMEB1, RPS3AP39, HNRNPA3P8, WDR35,
RAB14, FBXO30, MTND4LP5, MANEA, KRT8P22, SRP72, MTFR1, CMPK1, SREK1IP1, HPF1, ZDBF2, PIGB, THAP9, WAPL, SEPTIN11, CDK20, RAB39A, WDR75, PFN1P2, HCFC2, HAT1, UBE2V1P2, GPR19, DDX50, RBM26
